peroxisome biogenesis disorder 8B
Homo sapiens, Alliance of Genome Resources disease annotations

A peroxisomal biogenesis disorder that is characterized by the overlapping phenotypes of neonatal adrenoleukodystrophy and infantile Refsum disease and that has material basis in homozygous mutation in the PEX16 gene on chromosome 11p11.

Identifier: DOID:0081437
Synonyms: PBD8B
Parent terms: is a autosomal recessive disease; is a peroxisomal biogenesis disorder
Evidence codes: IAGP association of genotype and phenotype

Associated genes (1):
- PEX16 (peroxisomal biogenesis factor 16): implicated, IAGP
